Gene list: divalent
Species: Homo sapiens
Database: Harmonizome dataset GeneRIF Biological Term Annotations
Set type: biological term
Association: gene-biological term associations from literature-supported statements describing functions of genes
Measurement: association by literature curation

Genes (71):
VIM, HPCAL1, SLC11A2, COPS5, ORAI1, METAP2, TPPP, RNASEH1, NEU2, CD38, MBTPS1, GABRR1, IFNB1, TRPV2, RGS14, TRPC3, DEFB4A, MAPK1, ICAM1, CORO1A, SNCA, STIM1, PPP2CA, KRT18, ITGB3,
COMMD1, LGALS1, PSEN1, FCGR3A, TESPA1, HVCN1, TRPM3, FEN1, ANTXR2, TRPM6, TRPM2, ITGAV, ITGB2, PARN, ASIC5, VSNL1, PRSS8, TIMM50, KRT8, TRPV6, VCAM1, TLX2, CHMP2B, DEFB103B, APP,
CALM1, ADCY6, SIGMAR1, PDE4D, ITGAM, CERK, FBP1, GRIK1, TRPM7, SRR, CDK5, ANO6, NPY2R, CRHR1, FCGR1A, KCNMA1, ITPR2, HFE, TRPM4, MBP, CRHR2
